Organism: Mus musculus
Source: Gene Ontology annotations
Aspect: molecular function
Evidence codes: IMP mutant phenotype; ISO sequence orthology

Genes annotated directly (2):
- Ttn (titin): enables, ISO
- Ahnak (AHNAK nucleoprotein): enables, IMP (occurs in skeletal muscle tissue) PMID:20833135

Further genes annotated to more specific terms (6):
Efemp2, Eln, Emilin1, Emilin2, Fbln5, Mfap5

GO term: structural molecule activity conferring elasticity
The action of a molecule that contributes to the structural integrity of a complex or assembly within or outside a cell, providing elasticity and recoiling.
Identifier: GO:0097493
Parent terms: is a structural molecule activity
Child terms with annotated genes: extracellular matrix constituent conferring elasticity (6)
